HCAR1/HCAR2 -> MAPK Signaling
Homo sapiens, Enrichr library Elsevier Pathway Collection

Set type: genes taking part in a curated pathway
Resource: http://www.transgene.ru/disease-pathways/

Genes (10):
BRAF, GNAI1, HCAR1, HCAR2, MAP2K1, MAP2K2, MAPK1, MAPK3, RAP1A, TNF
